Organism: Mus musculus
Source: TFLink, small- and large-scale evidence (part 4 of 4)

Targets, continued:
Serf1, Serf2, Sergef, Serhl, Serinc1, Serinc2, Serinc3, Serinc4, Serinc5, Serp1, Serp2, Serpina3f, Serpina3g, Serpina3i, Serpinb1a, Serpinb6a, Serpinb7, Serpinb9, Serpine2, Serpinf1, Serpini1, Sertad1, Sertad2, Sertad3, Sertad4,
Sertm1, Sesn1, Sesn2, Sesn3, Sestd1, Setbp1, Setd1a, Setd1b, Setd3, Setd5, Setd6, Setd7, Setdb2, Setmar, Setx, Sez6, Sez6l, Sez6l2, Sf1, Sf3a1, Sf3a2, Sf3a3, Sf3b1, Sf3b2, Sf3b3,
Sf3b4, Sf3b6, Sfi1, Sfmbt1, Sfmbt2, Sfpq, Sfr1, Sfrp1, Sfrp2, Sfrp5, Sfswap, Sft2d1, Sft2d2, Sfxn1, Sfxn2, Sfxn4, Sfxn5, Sgcb, Sgcd, Sgce, Sgf29, Sgip1, Sgk1, Sgk3, Sgms1,
Sgms2, Sgo1, Sgo2, Sgo2b, Sgpl1, Sgpp2, Sgsh, Sgsm1, Sgsm2, Sgsm3, Sgta, Sgtb, Sh2b1, Sh2b2, Sh2b3, Sh2d1b1, Sh2d2a, Sh2d3c, Sh2d5, Sh2d6, Sh3bgrl, Sh3bgrl3, Sh3bp1, Sh3bp2, Sh3bp4,
Sh3bp5, Sh3bp5l, Sh3gl1, Sh3glb1, Sh3kbp1, Sh3rf1, Sh3rf3, Sh3tc1, Sh3yl1, Shank1, Shank2, Shank3, Sharpin, Shb, Shbg, Shc2, Shc3, Shc4, Shcbp1, Shcbp1l, Shd, She, Shf, Shfl, Shh,
Shisa3, Shisa4, Shisa5, Shisa6, Shisa7, Shisa8, Shisa9, Shisal1, Shisal2a, Shisal2b, Shkbp1, Shld1, Shmt1, Shmt2, Shoc2, Shox2, Shpk, Shprh, Shq1, Shroom1, Shroom3, Shtn1, Siah1a, Siah1b, Sidt1,
Sidt2, Siglecg, Siglech, Sigmar1, Sik3, Sike1, Sil1, Sim1, Sim2, Simc1, Sin3a, Sin3b, Sipa1, Sipa1l1, Sipa1l3, Sir2l1, Siral2, Sirpa, Sirt1, Sirt2, Sirt3, Sirt4, Sirt6, Sirt7, Sit1,
Siva1, Six1, Six2, Six3, Ska1, Ska3, Skap1, Skap2, Ski, Skic2, Skic3, Skic8, Skida1, Skil, Skor2, Skp1, Skp2, Sla, Sla2, Slain1, Slain2, Slamf1, Slamf6, Slamf7, Slamf9,
Slbp, Slc10a3, Slc10a4-ps, Slc10a7, Slc11a2, Slc12a5, Slc12a6, Slc12a9, Slc14a1, Slc15a3, Slc15a4, Slc16a10, Slc16a11, Slc16a12, Slc16a13, Slc16a14, Slc16a2, Slc16a3, Slc16a6, Slc17a5, Slc17a6, Slc17a9, Slc18a1, Slc18a3, Slc18b1,
Slc19a2, Slc1a1, Slc1a2, Slc1a3, Slc1a4, Slc1a5, Slc1a6, Slc20a1, Slc22a12, Slc22a15, Slc22a23, Slc22a3, Slc22a4, Slc22a5, Slc23a2, Slc24a2, Slc24a3, Slc24a4, Slc24a5, Slc25a1, Slc25a11, Slc25a12, Slc25a14, Slc25a16, Slc25a17,
Slc25a19, Slc25a20, Slc25a22, Slc25a23, Slc25a25, Slc25a26, Slc25a27, Slc25a28, Slc25a29, Slc25a3, Slc25a30, Slc25a32, Slc25a33, Slc25a36, Slc25a38, Slc25a39, Slc25a4, Slc25a40, Slc25a42, Slc25a44, Slc25a45, Slc25a46, Slc25a48, Slc25a5, Slc25a51,
Slc25a53, Slc26a11, Slc26a2, Slc26a6, Slc27a2, Slc27a4, Slc29a1, Slc29a3, Slc2a1, Slc2a13, Slc2a3, Slc2a4, Slc2a6, Slc2a8, Slc2a9, Slc30a1, Slc30a2, Slc30a3, Slc30a5, Slc30a6, Slc30a9, Slc31a1, Slc31a2, Slc32a1, Slc33a1,
Slc33a2, Slc34a2, Slc35a1, Slc35a2, Slc35a4, Slc35a5, Slc35b1, Slc35b2, Slc35b3, Slc35b4, Slc35c1, Slc35d1, Slc35d2, Slc35d3, Slc35e2, Slc35e3, Slc35f3, Slc35f5, Slc35f6, Slc35g1, Slc35g2, Slc35h1, Slc36a1, Slc36a4, Slc37a1,
Slc37a2, Slc37a3, Slc37a4, Slc38a1, Slc38a10, Slc38a12, Slc38a2, Slc38a3, Slc38a6, Slc38a7, Slc38a8, Slc39a1, Slc39a10, Slc39a11, Slc39a13, Slc39a14, Slc39a3, Slc39a4, Slc39a6, Slc39a7, Slc39a8, Slc39a9, Slc3a2, Slc41a1, Slc41a2,
Slc43a1, Slc43a2, Slc43a3, Slc44a1, Slc44a3, Slc44a5, Slc45a3, Slc45a4, Slc46a3, Slc47a1, Slc47a2, Slc48a1, Slc49a4, Slc4a11, Slc4a1ap, Slc4a2, Slc4a7, Slc4a8, Slc50a1, Slc52a2, Slc52a3, Slc5a1, Slc5a11, Slc5a3, Slc5a5,
Slc5a6, Slc5a8, Slc60a1, Slc60a2a, Slc61a1, Slc66a2, Slc66a3, Slc68a1, Slc68a2, Slc6a15, Slc6a17, Slc6a2, Slc6a20a, Slc6a21, Slc6a3, Slc6a4, Slc6a5, Slc6a6, Slc6a8, Slc71a2, Slc72a1, Slc75a1, Slc7a1, Slc7a10, Slc7a11,
Slc7a2, Slc7a6, Slc7a6os, Slc7a7, Slc7a8, Slc8a3, Slc8b1, Slc9a1, Slc9a2, Slc9a3, Slc9a4, Slc9a7, Slc9a8, Slc9a9, Slc9b2, Slco2a1, Slco3a1, Slco5a1, Slf1, Slf2, Slfn1, Slfn2, Slfn3, Slfn5, Slfn8,
Slfn9, Slirp, Slit1, Slit2, Slitrk3, Slitrk4, Slk, Slmap, Slpi, Sltm, Slu7, Slx1b, Slx4, Slx4ip, Slx9, Smad1, Smad2, Smad3, Smad4, Smad5, Smad7, Smad9, Smagp, Smap2, Smarca1,
Smarca4, Smarca5, Smarcad1, Smarcal1, Smarcb1, Smarcc1, Smarcc2, Smarcd1, Smarcd2, Smarcd3, Smc2, Smc3, Smc4, Smc5, Smc6, Smchd1, Smcr8, Smdt1, Smg1, Smg5, Smg6, Smg7, Smg8, Smg9, Smim10l1,
Smim11, Smim12, Smim13, Smim14, Smim18, Smim19, Smim26, Smim29, Smim3, Smim30, Smim5, Smim7, Smim8, Smn1, Smndc1, Smoc2, Smok2a, Smox, Smpd1, Smpd2, Smpd3, Smpd4, Smpd5, Sms, Smtn,
Smu1, Smurf1, Smurf2, Smyd2, Smyd3, Smyd4, Snai1, Snap23, Snap29, Snap47, Snap91, Snapc1, Snapc2, Snapc3, Snapc4, Snapc5, Snapin, Sncaip, Sncb, Snd1, Snf8, Snip1, Snn, Snph, Snrnp200,
Snrnp25, Snrnp27, Snrnp35, Snrnp40, Snrnp48, Snrnp70, Snrpa, Snrpa1, Snrpb2, Snrpc, Snrpd1, Snrpd2, Snrpd3, Snrpe, Snrpf, Snrpg, Sntb1, Sntg1, Snu13, Snupn, Snw1, Snx1, Snx10, Snx11, Snx12,
Snx14, Snx15, Snx16, Snx17, Snx18, Snx19, Snx2, Snx20, Snx24, Snx25, Snx27, Snx29, Snx3, Snx30, Snx32, Snx33, Snx4, Snx5, Snx6, Snx7, Snx8, Snx9, Soat1, Soat2, Sobp,
Socs1, Socs2, Socs3, Socs4, Socs5, Socs7, Sod1, Sod2, Son, Sorbs1, Sorbs2, Sorcs1, Sorcs3, Sorl1, Sort1, Sos1, Sowahc, Sowahd, Sox1, Sox10, Sox11, Sox14, Sox17, Sox30, Sox4,
Sox5, Sox6, Sox7, Sox8, Sox9, Sp1, Sp100, Sp110, Sp2, Sp3, Sp5, Sp6, Sp8, Sp9, Spaca6, Spag16, Spag4, Spag5, Spag6, Spag7, Spag9, Spart, Spast, Spata13, Spata17,
Spata18, Spata24, Spata3, Spata31e2, Spata33, Spata6, Spats2l, Spc24, Spc25, Spcs2, Spcs3, Spdl1, Spdya, Spdye4b, Specc1, Specc1l, Spef2, Speg, Spg11, Spg21, Spg7, Sphk1, Sphk2, Spi1, Spice1,
Spindoc, Spink10, Spmip2, Spmip7, Spn, Spns1, Spns2, Spns3, Spo11, Spock1, Spock3, Spon1, Spop, Spopl, Spout1, Spp1, Sppl2a, Sppl2b, Spr, Spred1, Spred2, Spring1, Spry1, Spry2, Spry4,
Spryd3, Spryd4, Spryd7, Spsb1, Spsb2, Spsb3, Sptan1, Sptbn1, Sptbn4, Sptlc1, Sptssa, Sptssb, Spty2d1, Sqle, Sqor, Sqstm1, Sra1, Srbd1, Srcap, Srd5a1, Srd5a2, Srd5a3, Srebf1, Srebf2, Srek1ip1,
Srf, Srfbp1, Srgap2, Srgn, Sri, Srl, Srp14, Srp19, Srp54a, Srp68, Srp72, Srp9, Srpk2, Srpk3, Srpra, Srprb, Srr, Srrd, Srrm1, Srrm2, Srrm3, Srsf1, Srsf10, Srsf11, Srsf2,
Srsf3, Srsf4, Srsf5, Srsf7, Srsf9, Srxn1, Ssb, Ssbp1, Ssbp2, Ssbp3, Ssc4d, Ssmem1, Ssna1, Sspo, Ssr1, Ssr2, Ssr3, Ssr4, Ssrp1, Sstr1, Sstr2, Sstr4, Ssu72, Ssx2ip, St13,
St3gal2, St3gal3, St3gal6, St6gal1, St6gal2, St6galnac3, St6galnac4, St6galnac6, St7, St7l, St8sia1, St8sia2, St8sia3, St8sia4, St8sia5, St8sia6, Stab1, Stag1, Stag2, Stag3, Stam, Stambp, Stambpl1, Stap1, Stap2,
Stard10, Stard13, Stard3, Stard3nl, Stard4, Stard5, Stard6, Stard7, Stard8, Stard9, Stat3, Stat5a, Stat5b, Stat6, Stau1, Stau2, Stc2, Steap1, Steap2, Steap3, Steap4, Stil, Stim2, Stimate, Sting1,
Stip1, Stk10, Stk11, Stk11ip, Stk16, Stk17b, Stk25, Stk32b, Stk32c, Stk33, Stk35, Stk36, Stk38, Stk38l, Stk39, Stk4, Stk40, Stkld1, Stmn1, Stn1, Stom, Stoml1, Stoml2, Ston1, Ston2,
Stox1, Stpg1, Stpg2, Strada, Stradb, Strap, Strbp, Strip1, Strip2, Strn, Strn4, Stt3a, Stt3b, Stum, Stx11, Stx12, Stx16, Stx17, Stx18, Stx3, Stx4a, Stx6, Stx7, Stx8, Stxbp2,
Stxbp3, Stxbp4, Stxbp5, Stxbp6, Styk1, Styx, Styxl1, Sub1, Sucla2, Suclg1, Suco, Suds3, Sufu, Sugct, Sugp1, Sugp2, Sugt1, Sult2b1, Sumf1, Sumf2, Sumo1, Sumo2, Sumo3, Sun1, Sun2,
Sun3, Suox, Supt16, Supt20, Supt3, Supt4a, Supt5, Supt7l, Supv3l1, Surf1, Surf2, Surf4, Surf6, Susd1, Susd3, Susd4, Susd5, Susd6, Suv39h1, Suv39h2, Sv2b, Sv2c, Svil, Svop, Swap70,
Swi5, Swsap1, Swt1, Syce2, Sycp1, Syde1, Syde2, Syf2, Syk, Syn1, Sync, Syncrip, Syndig1l, Syne2, Syne3, Syngr4, Synj1, Synj2, Synj2bp, Synpo, Synpo2, Synrg, Syp, Sypl1, Sypl2,
Sys1, Syt10, Syt11, Syt12, Syt13, Syt14, Syt15, Syt16, Syt2, Syt5, Syt6, Syt7, Syt9, Syvn1, Szrd1, Szt2, T, Tab1, Tab3, Tac1, Tac4, Tacc1, Tacc3, Taco1, Tacr1,
Tacstd2, Tada1, Tada2a, Tada2b, Tada3, Taf1, Taf10, Taf11, Taf12, Taf13, Taf15, Taf1a, Taf1b, Taf1c, Taf1d, Taf3, Taf4, Taf4b, Taf5, Taf5l, Taf6, Taf6l, Taf7, Taf7l2, Taf9,
Tafa2, Tafa3, Tafa5, Tagap, Tagln2, Tal1, Tal2, Taldo1, Tamalin, Tamm41, Tanc1, Tanc2, Tango6, Tank, Taok2, Taok3, Tap1, Tap2, Tapbp, Tapbpl, Tapt1, Tarbp1, Tarbp2, Tars1, Tars2,
Tas1r1, Tasl2, Tasor2, Tasp1, Tatdn1, Tatdn2, Tatdn3, Tax1bp1, Tax1bp3, Taz, Tbc1d1, Tbc1d10a, Tbc1d10b, Tbc1d10c, Tbc1d12, Tbc1d13, Tbc1d14, Tbc1d15, Tbc1d17, Tbc1d2, Tbc1d22a, Tbc1d22b, Tbc1d23, Tbc1d24, Tbc1d25,
Tbc1d2b, Tbc1d30, Tbc1d31, Tbc1d32, Tbc1d4, Tbc1d5, Tbc1d7, Tbc1d9b, Tbca, Tbcb, Tbcc, Tbccd1, Tbcd, Tbce, Tbcel, Tbck, Tbk1, Tbkbp1, Tbl1xr1, Tbl2, Tbl3, Tbp, Tbpl1, Tbr1, Tbrg1,
Tbrg4, Tbx1, Tbx15, Tbx18, Tbx19, Tbx2, Tbx20, Tbx21, Tbx3, Tbx4, Tbx5, Tbx6, Tbxa2r, Tbxas1, Tcaf2, Tcaf3, Tcaim, Tcam1, Tcea1, Tceanc, Tceanc2, Tcerg1, Tcerg1l, Tcf12, Tcf24,
Tcf25, Tcf3, Tcf4, Tcf7l2, Tcfl5, Tchp, Tcirg1, Tcn2, Tcof1, Tcp11, Tcp11l1, Tcp11l2, Tcta, Tcte2, Tctn1, Tctn3, Tdg, Tdo2, Tdp1, Tdp2, Tdrd3, Tdrd5, Tdrd6, Tdrd7, Tdrd9,
Tdrkh, Tead3, Tec, Tecpr1, Tecpr2, Tecr, Tedc1, Tedc2, Tef, Tefm, Tekt5, Telo2, Tenm1, Tenm2, Tenm3, Tenm4, Tent2, Tent4a, Tent4b, Tent5a, Tent5b, Tent5c, Tent5d, Tep1, Tepsin,
Terb1, Terf1, Terf2, Terf2ip, Tesc, Tesk1, Tesk2, Tesmin, Tespa1, Tet2, Tet3, Tex10, Tex12, Tex14, Tex2, Tex22, Tex261, Tex264, Tex30, Tex9, Tfam, Tfap2b, Tfap2c, Tfap4, Tfb1m,
Tfb2m, Tfcp2, Tfdp2, Tfe3, Tfeb, Tfg, Tfip11, Tfpt, Tfrc, Tg, Tgds, Tgfb1, Tgfb1i1, Tgfb2, Tgfb3, Tgfbi, Tgfbr1, Tgfbr2, Tgfbr3, Tgfbrap1, Tgif1, Tgif2, Tgs1, Tgtp1, Tgtp2,
Tha1, Thada, Thap1, Thap11, Thap12, Thap2, Thap3, Thap7, Thbd, Thbs1, Thbs3, Thbs4, Them4, Them6, Themis2, Thg1l, Thnsl1, Thoc1, Thoc2, Thoc3, Thoc6, Thoc7, Thop1, Thra, Thrap3,
Thrb, Thsd1, Thsd4, Thsd7a, Thsd7b, Thumpd1, Thumpd2, Thumpd3, Thyn1, Tia1, Tial1, Tiam2, Ticam1, Ticam2, Ticrr, Tifa, Tigar, Tigd2, Tigd5, Timcc, Timd2, Timeless, Timm10, Timm10b, Timm13,
Timm17a, Timm17b, Timm21, Timm22, Timm23, Timm29, Timm44, Timm50, Timm8a1, Timm8b, Timm9, Timmdc1, Timp2, Timp3, Tinf2, Tiparp, Tipin, Tiprl, Tirap, Tjap1, Tjp3, Tk1, Tkt, Tlcd1, Tlcd2,
Tlcd3a, Tlcd4, Tle1, Tle2, Tle3, Tle4, Tle6, Tlk1, Tlk2, Tll1, Tll2, Tln1, Tlnrd1, Tlr1, Tlr12, Tlr2, Tlr4, Tlr5, Tlr6, Tlr7, Tlr9, Tlx2, Tlx3, Tm2d2, Tm2d3,
Tm6sf1, Tm7sf2, Tm7sf3, Tm9sf3, Tm9sf4, Tma16, Tma7, Tmbim4, Tmbim6, Tmc6, Tmc7, Tmc8, Tmcc1, Tmcc2, Tmcc3, Tmco1, Tmco4, Tmco6, Tmed1, Tmed10, Tmed2, Tmed3, Tmed4, Tmed5, Tmed7,
Tmed8, Tmed9, Tmeff2, Tmem100, Tmem101, Tmem106b, Tmem106c, Tmem107, Tmem109, Tmem11, Tmem114, Tmem115, Tmem116, Tmem120a, Tmem120b, Tmem121b, Tmem123, Tmem126a, Tmem126b, Tmem127, Tmem129, Tmem131, Tmem131l, Tmem132b, Tmem132c,
Tmem132d, Tmem132e, Tmem135, Tmem138, Tmem140, Tmem143, Tmem144, Tmem147, Tmem14a, Tmem14c, Tmem150a, Tmem150c, Tmem151a, Tmem154, Tmem156, Tmem160, Tmem161a, Tmem161b, Tmem163, Tmem164, Tmem165, Tmem167b, Tmem168, Tmem169, Tmem170,
Tmem170b, Tmem171, Tmem175, Tmem177, Tmem178, Tmem178b, Tmem179, Tmem179b, Tmem183a, Tmem184b, Tmem184c, Tmem185b, Tmem19, Tmem191, Tmem192, Tmem196, Tmem198, Tmem198b, Tmem200b, Tmem201, Tmem203, Tmem205, Tmem208, Tmem209, Tmem214,
Tmem215, Tmem216, Tmem217, Tmem218, Tmem219, Tmem220, Tmem222, Tmem223, Tmem229b, Tmem230, Tmem231, Tmem233, Tmem234, Tmem237, Tmem242, Tmem243, Tmem245, Tmem25, Tmem255a, Tmem258, Tmem259, Tmem26, Tmem260, Tmem263, Tmem266,
Tmem267, Tmem271rt, Tmem273, Tmem275, Tmem33, Tmem35b, Tmem38a, Tmem39a, Tmem39b, Tmem41b, Tmem42, Tmem43, Tmem44, Tmem50a, Tmem50b, Tmem51, Tmem53, Tmem54, Tmem59, Tmem59l, Tmem60, Tmem62, Tmem63a, Tmem63b, Tmem64,
Tmem65, Tmem67, Tmem68, Tmem69, Tmem70, Tmem71, Tmem74b, Tmem79, Tmem80, Tmem82, Tmem87a, Tmem87b, Tmem8b, Tmem9, Tmem94, Tmem98, Tmf1, Tmod1, Tmod3, Tmppe, Tmsb10, Tmsb4x, Tmt1a, Tmtc1, Tmtc2,
Tmtc3, Tmtc4, Tmub2, Tmx1, Tmx2, Tmx3, Tmx4, Tnf, Tnfaip1, Tnfaip2, Tnfaip3, Tnfaip8, Tnfaip8l1, Tnfaip8l2, Tnfrsf10b, Tnfrsf11a, Tnfrsf12a, Tnfrsf13b, Tnfrsf13c, Tnfrsf14, Tnfrsf18, Tnfrsf19, Tnfrsf1a, Tnfrsf1b, Tnfrsf21,
Tnfrsf22, Tnfrsf23, Tnfrsf26, Tnfrsf8, Tnfrsf9, Tnfsf11, Tnfsf14, Tnfsf8, Tnfsf9, Tnik, Tnip1, Tnip2, Tnks, Tnks2, Tnnc2, Tnni2, Tnpo1, Tnpo2, Tnpo3, Tnrc6a, Tnrc6b, Tnrc6c, Tns1, Tob1, Tob2,
Toe1, Togaram1, Togaram2, Tom1, Tom1l2, Tomm20, Tomm22, Tomm34, Tomm40l, Tomm5, Tomm6, Tomm7, Tomm70a, Tomt, Top1, Top1mt, Top2a, Top2b, Top3a, Top3b, Top6bl, Topaz1, Topbp1, Topors, Tor1a,
Tor1aip1, Tor1aip2, Tor1b, Tor2a, Tor3a, Tor4a, Tox, Tox2, Tox3, Tox4, Tpbg, Tpbgl, Tpcn2, Tpd52, Tpd52l2, Tpgs1, Tph2, Tpi1, Tpk1, Tpm1, Tpm2, Tpm3, Tpmt, Tpp1, Tpp2,
Tppp3, Tpr, Tpra1, Tprg1l, Tprkb, Tprn, Tpst1, Tpt1, Tpx2, Tra2a, Tra2b, Trabd, Trabd2b, Tradd, Traf1, Traf2, Traf3, Traf3ip3, Traf5, Traf6, Traf7, Trafd1, Trak2, Tram1, Trank1,
Trap1, Trappc1, Trappc10, Trappc11, Trappc12, Trappc13, Trappc14, Trappc2, Trappc2b, Trappc2l, Trappc3, Trappc3l, Trappc4, Trappc5, Trappc6a, Trappc6b, Trappc8, Trappc9, Trarg1, Trav1, Trav15-1-dv6-1, Trav4-4-dv10, Trbj2-7, Trbv1, Trbv2,
Trbv3, Trdmt1, Trem1, Treml2, Treml4, Treml6, Trex1, Trgv6, Trgv7, Trhde, Triap1, Trib1, Trib2, Tril, Trim11, Trim12c, Trim13, Trim14, Trim17, Trim2, Trim21, Trim23, Trim24, Trim25, Trim26,
Trim27, Trim28, Trim30a, Trim30b, Trim32, Trim34a, Trim34b, Trim35, Trim36, Trim37, Trim39, Trim41, Trim44, Trim45, Trim46, Trim47, Trim56, Trim62, Trim65, Trim67, Trim68, Trim69, Trim7, Trio, Triobp,
Trip10, Trip11, Trip12, Trip13, Trip4, Trir, Trit1, Trmo, Trmt1, Trmt10a, Trmt10b, Trmt10c, Trmt11, Trmt112, Trmt13, Trmt1l, Trmt2a, Trmt44, Trmt5, Trmt6, Trmt61a, Trmt9b, Trmu, Trnau1ap, Trnp1,
Trnt1, Trp53, Trp53bp1, Trp53bp2, Trp53i11, Trp53i13, Trp53inp1, Trp53inp2, Trp53rka, Trp53rkb, Trp73, Trpc3, Trpc4, Trpc4ap, Trpc5, Trpc6, Trpm2, Trpm6, Trpm7, Trpm8, Trps1, Trpv2, Trpv4, Trrap, Trub1,
Trub2, Tsacc, Tsc1, Tsc2, Tsc22d1, Tsc22d2, Tsc22d3, Tsc22d4, Tsen15, Tsen34, Tsen54, Tsfm, Tsga13, Tshr, Tshz1, Tshz2, Tshz3, Tsn, Tsnax, Tsnaxip1, Tspan11, Tspan12, Tspan13, Tspan14, Tspan15,
Tspan18, Tspan2, Tspan31, Tspan32, Tspan33, Tspan5, Tspan9, Tspear, Tspo, Tspoap1, Tspyl1, Tspyl2, Tspyl3, Tspyl4, Tsr1, Tsr2, Tsr3, Tssc4, Tssk6, Tst, Tstd3, Ttbk1, Ttbk2, Ttc1, Ttc13,
Ttc14, Ttc16, Ttc17, Ttc19, Ttc21a, Ttc21b, Ttc27, Ttc28, Ttc32, Ttc33, Ttc38, Ttc39a, Ttc39b, Ttc39d, Ttc4, Ttc5, Ttc7, Ttc8, Ttc9, Ttc9c, Ttf1, Ttf2, Tti1, Tti2, Ttll1,
Ttll11, Ttll13, Ttll4, Ttll5, Ttll8, Ttll9, Ttpal, Ttyh3, Tuba1a, Tuba1b, Tuba1c, Tuba4a, Tuba8, Tubb2a, Tubb2b, Tubb4b, Tubb5, Tubd1, Tube1, Tubg1, Tubg2, Tubgcp2, Tubgcp3, Tubgcp4, Tubgcp5,
Tubgcp6, Tufm, Tuft1, Tulp1, Tulp4, Tunar, Tusc1, Tusc2, Tusc3, Tut1, Tut4, Tut7, Tvp23b, Twf1, Twf2, Twist1, Twnk, Twsg1, Txk, Txlna, Txlnb, Txlng, Txn1, Txn2, Txndc11,
Txndc12, Txndc15, Txndc16, Txndc17, Txndc9, Txnip, Txnl1, Txnl4a, Txnl4b, Txnrd1, Txnrd2, Txnrd3, Tymp, Tyms, Tyro3, Tyrobp, Tysnd1, Tyw1, Tyw2, Tyw3, Tyw5, Tzmp1, U2af1, U2af1l4, U2af2,
U2surp, Uap1, Uap1l1, Uba1, Uba2, Uba3, Uba5, Uba52, Uba6, Uba7, Ubac1, Ubac2, Ubald1, Ubald2, Ubap2, Ubap2l, Ubash3a, Ubash3b, Ubb, Ubc, Ube2a, Ube2b, Ube2d1, Ube2d2a, Ube2d3,
Ube2e1, Ube2e2, Ube2e3, Ube2f, Ube2g2, Ube2h, Ube2i, Ube2j1, Ube2j2, Ube2l3, Ube2l6, Ube2m, Ube2n, Ube2q1, Ube2q2, Ube2ql1, Ube2s, Ube2t, Ube2v1, Ube2v2, Ube2w, Ube3a, Ube3c, Ube3d, Ube4a,
Ubiad1, Ubl3, Ubl4a, Ubl5, Ubl7, Ublcp1, Ubn1, Ubn2, Ubox5, Ubp1, Ubqln1, Ubqln4, Ubr1, Ubr2, Ubr4, Ubr5, Ubr7, Ubtd1, Ubxn1, Ubxn11, Ubxn2a, Ubxn2b, Ubxn4, Ubxn6, Ubxn7,
Uchl3, Uchl5, Uck1, Uckl1, Ucp2, Uevld, Ufc1, Ufd1, Ufl1, Ufm1, Ufsp1, Ufsp2, Ugcg, Ugdh, Uggt1, Uggt2, Ugp2, Ugt1a6a, Ugt1a6b, Uhrf1, Uhrf2, Uimc1, Ulbp1, Ulk1, Ulk2,
Ulk3, Ulk4, Umad1, Umps, Unc119, Unc119b, Unc13a, Unc13b, Unc13d, Unc45a, Unc45b, Unc50, Unc5a, Unc5b, Unc5c, Unc5d, Unc79, Unc93b1, Uncx, Ung, Unk, Unkl, Upf1, Upf2, Upf3a,
Upf3b, Upp1, Upp2, Uprt, Uqcc1, Uqcc2, Uqcc3, Uqcc4, Uqcc6, Uqcr10, Uqcr11, Uqcrc1, Uqcrc2, Uqcrh, Uqcrq, Urb1, Urb2, Urgcp, Uri1, Urm1, Urod, Uros, Usb1, Use1, Usf1,
Usf2, Usf3, Ush1g, Ushbp1, Uso1, Usp1, Usp10, Usp12, Usp14, Usp16, Usp18, Usp19, Usp2, Usp21, Usp22, Usp25, Usp28, Usp3, Usp30, Usp31, Usp32, Usp33, Usp35, Usp36, Usp37,
Usp38, Usp39, Usp4, Usp40, Usp42, Usp43, Usp45, Usp46, Usp48, Usp5, Usp53, Usp6nl, Usp8, Usp9x, Uspl1, Ust, Utp11, Utp14a, Utp14b, Utp15, Utp18, Utp20, Utp23, Utp25, Utp3,
Utp6, Uvrag, Uvssa, Uxs1, Uxt, Vac14, Vamp1, Vamp3, Vamp4, Vamp5, Vamp8, Vangl1, Vangl2, Vapa, Vapb, Vars1, Vars2, Vash1, Vasp, Vav1, Vav2, Vav3, Vax1, Vax2, Vcan,
Vcf1, Vcf2, Vcl, Vcp, Vcpip1, Vcpkmt, Vdac1, Vdac2, Vdac3, Vdr, Vegfa, Vegfc, Vezt, Vgf, Vgll2, Vgll4, Vim, Vip, Vipas39, Vipr1, Vipr2, Virma, Vkorc1l1, Vldlr, Vma12,
Vma21, Vma22, Vmac, Vmo1, Vmp1, Vopp1, Vpreb1a, Vpreb3, Vps11, Vps13a, Vps13c, Vps13d, Vps16, Vps18, Vps25, Vps26a, Vps26b, Vps26c, Vps28, Vps29, Vps33a, Vps33b, Vps35l, Vps36, Vps37a,
Vps37b, Vps39, Vps41, Vps45, Vps4a, Vps4b, Vps50, Vps51, Vps52, Vps53, Vps54, Vps72, Vps8, Vrk1, Vrk2, Vrk3, Vrtn, Vsig10, Vsir, Vstm2a, Vstm2b, Vsx2, Vta1, Vti1a, Vti1b,
Vwa1, Vwa3b, Vwa5a, Vwa5b2, Vwc2, Wac, Wapl, Wars1, Wars2, Was, Wasf2, Washc1, Washc2, Washc3, Washc4, Washc5, Wasl, Wbp1, Wbp11, Wbp1l, Wbp2, Wbp4, Wdcp, Wdfy1, Wdfy2,
Wdfy3, Wdfy4, Wdhd1, Wdpcp, Wdr11, Wdr12, Wdr13, Wdr18, Wdr19, Wdr24, Wdr25, Wdr26, Wdr3, Wdr31, Wdr33, Wdr36, Wdr37, Wdr38, Wdr4, Wdr41, Wdr43, Wdr44, Wdr45, Wdr45b, Wdr46,
Wdr47, Wdr48, Wdr5, Wdr53, Wdr54, Wdr55, Wdr59, Wdr5b, Wdr6, Wdr62, Wdr7, Wdr70, Wdr73, Wdr74, Wdr75, Wdr76, Wdr77, Wdr81, Wdr82, Wdr83, Wdr86, Wdr89, Wdr90, Wdr91, Wdr95,
Wdtc1, Wfdc10, Wfdc17, Wfdc21, Wfdc3, Wfdc9, Wfikkn1, Wfs1, Whr1, Whrn, Wipf1, Wipf3, Wipi2, Wiz, Wls, Wnk1, Wnk2, Wnk4, Wnt1, Wnt10a, Wnt10b, Wnt11, Wnt16, Wnt2, Wnt2b,
Wnt3, Wnt3a, Wnt4, Wnt5a, Wnt5b, Wnt6, Wnt7a, Wnt7b, Wnt9a, Wrap53, Wrap73, Wrnip1, Wsb1, Wscd1, Wscd2, Wtap, Wwc1, Wwc2, Wwox, Wwp1, Wwp2, Xab2, Xaf1, Xbp1, Xirp1,
Xk, Xkr4, Xkr5, Xkr7, Xkr8, Xkrx, Xndc1, Xntrpc, Xpc, Xpnpep1, Xpnpep2, Xpnpep3, Xpo1, Xpo4, Xpo6, Xpo7, Xpot, Xpr1, Xrcc1, Xrcc2, Xrcc3, Xrcc5, Xrcc6, Xrn1, Xrn2,
Xrra1, Xtbd1, Xxylt1, Xylt1, Yae1d1, Yaf2, Yars1, Yars2, Ybey, Ybx1, Ybx2, Ydjc, Yeats2, Yes1, Yif1a, Yif1b, Yipf1, Yipf2, Yipf4, Yipf6, Yjefn3, Yju2, Yju2b, Ykt6, Ylpm1,
Yme1l1, Ypel1, Ypel3, Ypel4, Ypel5, Ythdc1, Ythdf1, Ythdf2, Ythdf3, Ywhab, Ywhae, Ywhag, Ywhah, Ywhaq, Ywhaz, Yy1, Zap70, Zar1, Zbed3, Zbed4, Zbed6, Zbp1, Zbtb10, Zbtb11, Zbtb16,
Zbtb17, Zbtb18, Zbtb2, Zbtb20, Zbtb21, Zbtb22, Zbtb24, Zbtb25, Zbtb26, Zbtb3, Zbtb32, Zbtb33, Zbtb34, Zbtb37, Zbtb38, Zbtb4, Zbtb40, Zbtb41, Zbtb42, Zbtb43, Zbtb44, Zbtb45, Zbtb46, Zbtb48, Zbtb49,
Zbtb5, Zbtb6, Zbtb7a, Zbtb7b, Zbtb7c, Zbtb8a, Zbtb8os, Zc2hc1c, Zc3h10, Zc3h11a, Zc3h12a, Zc3h12c, Zc3h12d, Zc3h13, Zc3h14, Zc3h15, Zc3h18, Zc3h6, Zc3h7a, Zc3h8, Zc3hav1, Zc3hav1l, Zc3hc1, Zcchc10, Zcchc14,
Zcchc17, Zcchc2, Zcchc4, Zcchc7, Zcchc8, Zcchc9, Zcrb1, Zcwpw1, Zdhhc12, Zdhhc13, Zdhhc14, Zdhhc16, Zdhhc17, Zdhhc18, Zdhhc2, Zdhhc20, Zdhhc21, Zdhhc23, Zdhhc24, Zdhhc4, Zdhhc5, Zdhhc6, Zdhhc7, Zdhhc9, Zeb1,
Zeb2, Zer1, Zfand2a, Zfand2b, Zfand4, Zfand5, Zfand6, Zfas1, Zfat, Zfc3h1, Zfhx2, Zfhx3, Zfhx4, Zfp1, Zfp1006, Zfp1007, Zfp1008, Zfp101, Zfp106, Zfp11, Zfp110, Zfp113, Zfp119a, Zfp120, Zfp128,
Zfp14, Zfp141, Zfp142, Zfp143, Zfp146, Zfp148, Zfp157, Zfp160, Zfp169, Zfp174, Zfp180, Zfp189, Zfp207, Zfp212, Zfp213, Zfp217, Zfp219, Zfp229, Zfp235, Zfp236, Zfp24, Zfp248, Zfp251, Zfp26, Zfp260,
Zfp263, Zfp266, Zfp268, Zfp27, Zfp277, Zfp280b, Zfp280d, Zfp281, Zfp282, Zfp286, Zfp287, Zfp292, Zfp3, Zfp300, Zfp318, Zfp319, Zfp322a, Zfp324, Zfp329, Zfp335, Zfp341, Zfp35, Zfp354b, Zfp354c, Zfp36,
Zfp362, Zfp365, Zfp367, Zfp369, Zfp36l1, Zfp36l2, Zfp382, Zfp383, Zfp384, Zfp385b, Zfp386, Zfp39, Zfp395, Zfp397, Zfp398, Zfp407, Zfp408, Zfp41, Zfp414, Zfp418, Zfp420, Zfp422, Zfp423, Zfp426, Zfp429,
Zfp438, Zfp444, Zfp446, Zfp455, Zfp456, Zfp457, Zfp458, Zfp459, Zfp467, Zfp472, Zfp473, Zfp493, Zfp503, Zfp51, Zfp511, Zfp512, Zfp513, Zfp516, Zfp518a, Zfp518b, Zfp523, Zfp524, Zfp526, Zfp536, Zfp54,
Zfp541, Zfp553, Zfp558, Zfp560, Zfp563, Zfp566, Zfp568, Zfp57, Zfp574, Zfp58, Zfp593, Zfp595, Zfp597, Zfp598, Zfp60, Zfp605, Zfp606, Zfp607b, Zfp608, Zfp609, Zfp61, Zfp617, Zfp619, Zfp62, Zfp622,
Zfp623, Zfp628, Zfp637, Zfp638, Zfp639, Zfp64, Zfp641, Zfp644, Zfp646, Zfp65, Zfp652, Zfp653, Zfp655, Zfp658, Zfp661, Zfp663, Zfp664, Zfp667, Zfp668, Zfp672, Zfp68, Zfp687, Zfp688, Zfp689, Zfp69,
Zfp691, Zfp696, Zfp697, Zfp7, Zfp703, Zfp706, Zfp707, Zfp708, Zfp709, Zfp710, Zfp712, Zfp715, Zfp719, Zfp729a, Zfp738, Zfp74, Zfp740, Zfp746, Zfp747, Zfp747l1, Zfp748, Zfp758, Zfp759, Zfp760, Zfp763,
Zfp764, Zfp770, Zfp771, Zfp772, Zfp777, Zfp786, Zfp787, Zfp788, Zfp790, Zfp799, Zfp800, Zfp804a, Zfp804b, Zfp809, Zfp81, Zfp810, Zfp82, Zfp821, Zfp825, Zfp827, Zfp830, Zfp839, Zfp846, Zfp85, Zfp853,
Zfp865, Zfp866, Zfp867, Zfp868, Zfp87, Zfp871, Zfp874a, Zfp874b, Zfp882, Zfp9, Zfp90, Zfp91, Zfp933, Zfp935, Zfp938, Zfp94, Zfp940, Zfp942, Zfp943, Zfp944, Zfp948, Zfp949, Zfp952, Zfp953, Zfp954,
Zfp956, Zfp958, Zfp959, Zfp961, Zfp974, Zfp975, Zfp984, Zfpl1, Zfpm1, Zfpm2, Zfr, Zfr2, Zfyve1, Zfyve16, Zfyve19, Zfyve21, Zfyve26, Zfyve28, Zfyve9, Zgpat, Zgrf1, Zhx1, Zhx2, Zhx3, Zic1,
Zic4, Zkscan1, Zkscan14, Zkscan16, Zkscan17, Zkscan2, Zkscan3, Zkscan5, Zkscan6, Zkscan8, Zmat1, Zmat2, Zmat4, Zmat5, Zmiz1, Zmiz2, Zmpste24, Zmym1, Zmym2, Zmym3, Zmym4, Zmym5, Zmym6, Zmynd10, Zmynd11,
Zmynd12, Zmynd15, Zmynd8, Znfx1, Zng1, Znhit1, Znhit2, Znhit3, Znhit6, Znrd2, Znrf1, Znrf2, Znrf3, Zpbp, Zpbp2, Zpr1, Zranb1, Zranb2, Zrsr2, Zrsr2-ps1, Zscan12, Zscan2, Zscan21, Zscan22, Zscan25,
Zscan29, Zswim1, Zswim3, Zswim4, Zswim6, Zswim7, Zswim8, Zswim9, Zup1, Zw10, Zwilch, Zwint, Zyg11b, Zyx, Zzef1, Zzz3

Transcription factor: Cbx7 (chromobox 7)
